Organism: Homo sapiens
Source: MSigDB 2026.2.Hs, KEGG MEDICUS pathways

Members (7):
PCDH1, PCDH11X, PCDH11Y, PCDH20, PCDH7, PCDH9, PPP1CA

Gene list: KEGG_MEDICUS_REFERENCE_DELTA1PCDH_TO_PP1ALPHA_SIGNALING
Pathway Definition from KEGG: PCDHD1 -| PPP1CA. delta1PCDH to PP1alpha signaling. Pathway ID: N02002. Pathway type: Reference. Pathway class: nt06549 Cadherin signaling.
Exact source: N02002
